# Hereditary Adrenocortical Carcinoma

Organism: Homo sapiens
Source: Rat Genome Database disease ontology annotations
Evidence codes: EXP inferred from experiment; IAGP association of genotype and phenotype

Genes annotated directly (133):
- ZFHX3 (zinc finger homeobox 3): IAGP from ClinVar PMID:25741868
- NDUFV3 (NADH:ubiquinone oxidoreductase subunit V3): IAGP from ClinVar PMID:24033266
- TCOF1 (treacle ribosome biogenesis factor 1): IAGP from ClinVar PMID:25741868
- TRAPPC9 (trafficking protein particle complex subunit 9): IAGP from ClinVar PMID:25741868
- TAFAZZIN (tafazzin, phospholipid-lysophospholipid transacylase): IAGP from ClinVar PMID:17576681
- CLCN2 (chloride voltage-gated channel 2): IAGP from ClinVar PMID:25741868
- AP2S1 (adaptor related protein complex 2 subunit sigma 1): IAGP from ClinVar PMID:24033266
- DPAGT1 (dolichyl-phosphate N-acetylglucosaminephosphotransferase 1): IAGP from ClinVar PMID:25741868
- PLCG2 (phospholipase C gamma 2): IAGP from ClinVar PMID:25741868
- LAMA5 (laminin subunit alpha 5): IAGP from ClinVar PMID:25741868
- ITGA7 (integrin subunit alpha 7): IAGP from ClinVar PMID:24033266
- IFT81 (intraflagellar transport 81): IAGP from ClinVar PMID:25741868
- SPATA16 (spermatogenesis associated 16): IAGP from ClinVar PMID:25741868
- MAT1A (methionine adenosyltransferase 1A): IAGP from ClinVar PMID:28492532
- DNAJB11 (DnaJ heat shock protein family (Hsp40) member B11): IAGP from ClinVar PMID:25741868
- NDUFA9 (NADH:ubiquinone oxidoreductase subunit A9): IAGP from ClinVar; IAGP from ClinVar PMID:28492532
- BRD2 (bromodomain containing 2): IAGP from ClinVar PMID:28492532
- BIRC2 (baculoviral IAP repeat containing 2): IAGP from ClinVar PMID:25741868
- TALDO1 (transaldolase 1): IAGP from ClinVar PMID:25741868
- SMARCAL1 (SNF2 related chromatin remodeling annealing helicase 1): IAGP from ClinVar PMID:25741868
- COASY (Coenzyme A synthase): IAGP from ClinVar PMID:25741868
- CPT2 (carnitine palmitoyltransferase 2): IAGP from ClinVar PMID:10090476
- DNAJC21 (DnaJ heat shock protein family (Hsp40) member C21): IAGP from ClinVar PMID:25741868
- POR (cytochrome p450 oxidoreductase): IAGP from ClinVar PMID:28492532
- PHKA1 (phosphorylase kinase regulatory subunit alpha 1): IAGP from ClinVar PMID:17576681
- PTPRO (protein tyrosine phosphatase receptor type O): IAGP from ClinVar PMID:25741868
- RNASEH2C (ribonuclease H2 subunit C): IAGP from ClinVar; IAGP from ClinVar PMID:25500883
- DCSTAMP (dendrocyte expressed seven transmembrane protein): IAGP from ClinVar PMID:25741868
- TP53 (tumor protein p53): EXP from CTD; IAGP from OMIM; IAGP from ClinVar PMID:10411893; 15 more
- SYNE1 (spectrin repeat containing nuclear envelope protein 1): IAGP from ClinVar PMID:25401298
- GSN (gelsolin): IAGP from ClinVar PMID:25741868
- CEP63 (centrosomal protein 63): IAGP from ClinVar PMID:18414213
- INTS11 (integrator complex subunit 11): IAGP from ClinVar PMID:25741868
- FIG4 (FIG4 phosphoinositide 5-phosphatase): IAGP from ClinVar PMID:25741868
- C3 (complement C3): IAGP from ClinVar PMID:25741868
- CYB5A (cytochrome b5 type A): IAGP from ClinVar PMID:25741868
- CDH2 (cadherin 2): IAGP from ClinVar PMID:25741868
- LAMA1 (laminin subunit alpha 1): IAGP from ClinVar PMID:25668194
- CLTCL1 (clathrin heavy chain like 1): IAGP from ClinVar PMID:22511880
- FBN2 (fibrillin 2): IAGP from ClinVar PMID:18414213
- DLL1 (delta like canonical Notch ligand 1): IAGP from ClinVar PMID:25741868
- ZFYVE26 (zinc finger FYVE-type containing 26): IAGP from ClinVar; IAGP from ClinVar PMID:25741868
- EPS8 (EGFR pathway substrate 8, signaling adaptor): IAGP from ClinVar PMID:24033266
- CBS (cystathionine beta-synthase): IAGP from ClinVar PMID:25741868
- PNKP (polynucleotide kinase 3'-phosphatase): IAGP from ClinVar PMID:20118933
- ACTN4 (actinin alpha 4): IAGP from ClinVar; IAGP from ClinVar PMID:25741868
- CEP164 (centrosomal protein 164): IAGP from ClinVar PMID:25741868
- SLC25A46 (solute carrier family 25 member 46): IAGP from ClinVar PMID:25741868
- NDUFAF3 (NADH:ubiquinone oxidoreductase complex assembly factor 3): IAGP from ClinVar PMID:25741868
- YLPM1 (YLP motif containing 1): IAGP from ClinVar PMID:25741868
- CACNA1H (calcium voltage-gated channel subunit alpha1 H): IAGP from ClinVar PMID:25741868
- CPLANE1 (ciliogenesis and planar polarity effector complex subunit 1): IAGP from ClinVar PMID:25741868
- DNAJC13 (DnaJ heat shock protein family (Hsp40) member C13): IAGP from ClinVar PMID:25741868
- LAMA2 (laminin subunit alpha 2): IAGP from ClinVar PMID:12552556
- LAMC3 (laminin subunit gamma 3): IAGP from ClinVar PMID:25741868
- CEP41 (centrosomal protein 41): IAGP from ClinVar PMID:28492532
- IRF7 (interferon regulatory factor 7): IAGP from ClinVar PMID:25741868
- MYO9B (myosin IXB): IAGP from ClinVar; IAGP from ClinVar PMID:25741868
- NPRL3 (NPR3 like, GATOR1 complex subunit): IAGP from ClinVar PMID:25741868
- DNASE1L3 (deoxyribonuclease 1L3): IAGP from ClinVar PMID:25741868
- ARL13B (ARF like GTPase 13B): IAGP from ClinVar PMID:25741868
- CEP104 (centrosomal protein 104): IAGP from ClinVar PMID:25741868
- FASTKD2 (FASTK mitochondrial RNA regulator 2): IAGP from ClinVar PMID:17576681
- COL4A2 (collagen type IV alpha 2 chain): IAGP from ClinVar PMID:22209247; IAGP from ClinVar PMID:25741868
- POLR3A (RNA polymerase III subunit A): IAGP from ClinVar PMID:25741868
- ABCB6 (ATP binding cassette subfamily B member 6 (LAN blood group)): IAGP from ClinVar PMID:25741868
- NFATC1 (nuclear factor of activated T cells 1): IAGP from ClinVar PMID:25741868
- PACS2 (phosphofurin acidic cluster sorting protein 2): IAGP from ClinVar PMID:25741868
- KATNIP (katanin interacting protein): IAGP from ClinVar PMID:25741868
- SIK1 (salt inducible kinase 1): IAGP from ClinVar PMID:25741868
- WHRN (whirlin): IAGP from ClinVar PMID:24033266
- UBR4 (ubiquitin protein ligase E3 component n-recognin 4): IAGP from ClinVar PMID:25741868
- GPT2 (glutamic--pyruvic transaminase 2): IAGP from ClinVar PMID:25741868
- MOCS1 (molybdenum cofactor synthesis 1): IAGP from ClinVar PMID:28492532
- UNC13A (unc-13 homolog A): IAGP from ClinVar PMID:25741868
- TCF3 (transcription factor 3): IAGP from ClinVar PMID:25741868
- P3H1 (prolyl 3-hydroxylase 1): IAGP from ClinVar PMID:25741868
- MYH7 (myosin heavy chain 7): IAGP from ClinVar PMID:24033266
- ALDH7A1 (aldehyde dehydrogenase 7 family member A1): IAGP from ClinVar PMID:25741868
- PPIB (peptidylprolyl isomerase B): IAGP from ClinVar PMID:25741868
- TNXB (tenascin XB): IAGP from ClinVar PMID:24033266
- SERPINA7 (serpin family A member 7): IAGP from ClinVar PMID:25741868
- AP5Z1 (adaptor related protein complex 5 subunit zeta 1): IAGP from ClinVar PMID:25741868
- DNAH11 (dynein axonemal heavy chain 11): IAGP from ClinVar PMID:24033266
- LAMB2 (laminin subunit beta 2): IAGP from ClinVar PMID:25741868
- SCN2A (sodium voltage-gated channel alpha subunit 2): IAGP from ClinVar PMID:25741868
- CD101 (CD101 molecule): IAGP from ClinVar PMID:25741868
- MYH14 (myosin heavy chain 14): IAGP from ClinVar PMID:24033266
- CLPB (ClpB family mitochondrial disaggregase): IAGP from ClinVar PMID:25741868
- ELMOD3 (ELMO domain containing 3): IAGP from ClinVar PMID:25741868
- SEC24D (SEC24 homolog D, COPII component): IAGP from ClinVar PMID:25741868
- DCTN1 (dynactin subunit 1): IAGP from ClinVar PMID:19506225
- SP110 (SP110 nuclear body protein): IAGP from ClinVar PMID:25741868
- VPS35 (VPS35 retromer complex component): IAGP from ClinVar PMID:25741868
- ADAMTS10 (ADAM metallopeptidase with thrombospondin type 1 motif 10): IAGP from ClinVar PMID:25741868
- COG2 (component of oligomeric golgi complex 2): IAGP from ClinVar PMID:25741868
- HADHB (hydroxyacyl-CoA dehydrogenase trifunctional multienzyme complex subunit beta): IAGP from ClinVar PMID:25741868
- PIGN (phosphatidylinositol glycan anchor biosynthesis class N): IAGP from ClinVar PMID:25741868
- ADA (adenosine deaminase): IAGP from ClinVar PMID:28492532
- EOGT (EGF domain specific O-linked N-acetylglucosamine transferase): IAGP from ClinVar PMID:25741868
- ENG (endoglin): IAGP from ClinVar PMID:24033266
- CWF19L1 (CWF19 like cell cycle control factor 1): IAGP from ClinVar PMID:25741868
- PGAP1 (post-GPI attachment to proteins inositol deacylase 1): IAGP from ClinVar PMID:25741868
- NIPBL (NIPBL cohesin loading factor): IAGP from ClinVar PMID:15318302
- PDSS1 (decaprenyl diphosphate synthase subunit 1): IAGP from ClinVar PMID:25741868
- CTRC (chymotrypsin C): IAGP from ClinVar PMID:25741868
- VARS2 (valyl-tRNA synthetase 2, mitochondrial): IAGP from ClinVar PMID:16199547
- LDLR (low density lipoprotein receptor): IAGP from ClinVar PMID:12730724
- PIGT (phosphatidylinositol glycan anchor biosynthesis class T): IAGP from ClinVar PMID:25741868
- LYST (lysosomal trafficking regulator): IAGP from ClinVar; IAGP from ClinVar PMID:25741868
- RPGR (retinitis pigmentosa GTPase regulator): IAGP from ClinVar PMID:24033266
- CD247 (CD247 molecule): IAGP from ClinVar PMID:17170122
- TOR1AIP1 (torsin 1A interacting protein 1): IAGP from ClinVar PMID:25741868
- CSMD3 (CUB and Sushi multiple domains 3): IAGP from ClinVar PMID:25741868
- NBEA (neurobeachin): IAGP from ClinVar PMID:25741868
- RPGRIP1L (RPGRIP1 like): IAGP from ClinVar PMID:18414213
- ACOT9 (acyl-CoA thioesterase 9): IAGP from ClinVar PMID:25741868
- SCARB1 (scavenger receptor class B member 1): IAGP from ClinVar PMID:25741868
- PHKG2 (phosphorylase kinase catalytic subunit gamma 2): IAGP from ClinVar PMID:28492532
- MAN1B1 (mannosidase alpha class 1B member 1): IAGP from ClinVar PMID:25741868
- COL4A1 (collagen type IV alpha 1 chain): IAGP from ClinVar PMID:25741868
- COL9A3 (collagen type IX alpha 3 chain): IAGP from ClinVar PMID:25741868
- PRKG1 (protein kinase cGMP-dependent 1): IAGP from ClinVar PMID:25741868
- C2CD3 (C2 domain containing 3 centriole elongation regulator): IAGP from ClinVar PMID:25741868
- FTCD (formimidoyltransferase cyclodeaminase): IAGP from ClinVar PMID:25741868
- TRIOBP (TRIO and F-actin binding protein): IAGP from ClinVar PMID:25741868
- AUH (AU RNA binding methylglutaconyl-CoA hydratase): IAGP from ClinVar PMID:25741868
- AEBP1 (AE binding protein 1): IAGP from ClinVar PMID:25741868
- TIA1 (TIA1 cytotoxic granule associated RNA binding protein): IAGP from ClinVar PMID:25741868
- DMD (dystrophin): IAGP from ClinVar PMID:18583217
- TSC2 (TSC complex subunit 2): IAGP from ClinVar PMID:24033266
- FARS2 (phenylalanyl-tRNA synthetase 2, mitochondrial): IAGP from ClinVar PMID:28492532
- RPS29 (ribosomal protein S29): IAGP from ClinVar PMID:25741868

Genes annotated directly: IAGP from ClinVar (398):
KTN1, USP34, NECAB3, ATP2B4, PLXNA3, CKAP5, AMDHD2, CNTN4, RAD23B, RUVBL2, PTBP1, NOC3L, DELE1, ZNF229, GCNT1, HEXD, PKMYT1, TBC1D31, TBCCD1, LY86, NINL, ZNF582, BATF3, MEN1, GCKR,
PRB3, TOM1, HELT, DAB2, UBAP2, FBXL6, SSC5D, TYRO3, ULK1, SLC2A4, WWC1, SFXN4, ERC1, CDKL3, SLC40A1, SLC17A3, CCT6A, EFCAB13, SFXN1, BRF1, ESYT1, POLR3H, PPP1R18, ELFN1, FOCAD,
VPS13A, NUDT14, TICRR, KIAA1191, SERTAD3, GLT8D1, SDSL, RHOT2, QRICH2, COL13A1, NHERF1, CYP20A1, WDFY4, VPS9D1, TKT, MOK, PDE8A, KHDC3L, GLIPR2, PRKDC, FANK1, SMARCD3, ZNF598, TEKT5, CHTF18,
ADAMTS6, ALG10B, RPUSD3, TNFRSF25, OCRL, SLC37A3, HELZ2, SENP6, MRPS18B, RPS27L, PAQR8, MVD, GOSR1, ANKRD16, STRC, CDCA4, ITGB1, UHRF1, TMEM106C, SPTBN5, ZNRF3, VPS13C, WDR44, SPAG8, PCNX1,
MPPE1, OTULINL, MRPL3, AP3D1, BTN3A2, ZNF221, UBR2, MRPS27, ACAD9, URB1, IGSF5, IFT52, ECI1, SRP72, ZNF486, TEX15, THAP12, ATP9B, POLA2, VPS50, LEKR1, PHYKPL, SMYD4, DLG2, KAZN,
CRELD1, UBR5, ECD, SP140L, RGS7, PKN1, FNIP2, RHCE, NUP50, FAM234A, SLC38A6, FAHD1, ENDOV, ADAM2, NACAD, DHCR24, DAZAP2, ATP1A3, VWA5B2, LILRB1, SLC2A3, PDIA3, RFPL2, ZNF697, IGFN1,
ASPHD2, NEURL4, ADCK2, SKA3, NCOR2, MTREX, NHLRC3, EFCAB7, ARHGAP21, RANBP17, ITPR3, PIK3C3, PTPRH, HLA-C, STAB1, ZNF432, NR4A2, ERN1, DNAH17, HLA-DMB, SARDH, ZNF417, TTC38, ASCC3, C1orf174,
CPB1, ZC3H7A, RPS6KA1, DDO, ZNF714, DIPK1B, RALGPS1, SCAMP4, BSG, PPARGC1B, LSP1, IQGAP3, SPATA25, GOLGA4, UGDH, RAI1, EIF2AK4, ASB4, UTP20, DNAH14, TIAL1, ARHGEF40, GRIK4, GTF3C1, FBRSL1,
LRP1B, WASHC5, KPNA2, ARRB2, KIF20B, WDR90, AFG2B, POLR3C, VWF, MCM6, FASTKD4, SCML4, GRWD1, RNFT2, GEMIN5, PGBD1, FNIP1, ORM1, FAM227B, MICALL2, SIRT5, MCTP1, REEP5, LRCH4, NAE1,
NRK, ZIM3, ATP5PF, FHIP2B, ESYT2, HMMR, EPHX2, SHISA4, ZNF518A, CDK2AP2, TNIP1, GTPBP4, CAPRIN1, TRIB3, CYB561D1, NAXD, SOAT1, TSC22D2, IREB2, CBX3, RBM19, SWT1, PPME1, LYZL1, SPPL3,
USP21, PRRG2, UTP18, NOTCH4, ZNF30, CDK12, TASOR, KLC3, LAMB4, SAP30BP, H3C4, FBXW7, CHD1, CCHCR1, POLRMT, GTF3C3, ATG9B, CMIP, PPP1R10, ABCG1, USP6, SELENOF, GBP3, ZNF574, MAP1S,
ATP13A1, ALLC, BTF3L4, RABEP1, TMEM209, MAGEC1, MACROD2, LRFN3, SPPL2B, FER, FARP2, HLA-A, CLEC18B, CPNE7, CTSC, RBM48, SLIRP-OT1, FBRS, HERC2, FH, CINP, MYO1B, CCDC7, UACA, SPINDOC,
SRM, PRKAR1A, SECTM1, TLE1, F11R, USP49, HOOK2, NEU3, ZNF480, UBXN1, ANTKMT, QTMAN, ALDH3A2, PHKB, KIF20A, AMBRA1, ZNF805, MIA3, HYAL1, ITGAX, PIN1, MATR3, IL3RA, PRB4, USP5,
SMIM13, KIF26B, DALRD3, PTPN13, ACSBG1, LINC00587, SLC27A3, ABCB5, C19orf53, SUGT1, ZNF98, STRN, TIAM1, EME2, PPFIA3, ACOT11, C2CD2, TIPE1, CCNF, SHANK1, SGSM2, FANCI, MAST4, KIF1B, UBE3C,
ANAPC4, KCNJ2, COX5A, GRAMD1A, CNOT3, NUP42, ATXN2L, ARHGEF18, HSP90AA1, ADAMTSL5, NCLN, MAZ, CEP295, TBC1D25, ZFPM1, PCNX2, GPATCH1, FAXDC2, CDH24, PIGK, PHGDH, SPMIP4, KCNH3, WASL, PLXNB2,
KIF16B, ACAP3, CDKN2A, PAM, USP32, ARMC5, INO80E, PAPOLA, GET4, BACH1, CCDC149, EML2, ZCCHC14, PECR, MFAP3, RABGGTA, VAV2, NOL11, PODN, CD44, CNTN3, KAT8, CETN3

Identifier: DOID:9005024
Synonyms: ADCC
Parent terms: is a adrenocortical carcinoma
